Organism: Xenopus laevis
Source: Gene Ontology annotations
Aspect: molecular function
Further genes annotated only to more specific terms: 573
Evidence codes: IEA electronic annotation; ISS sequence or structural similarity

Genes annotated directly (2):
- bkgd.L (beta-keto-L-gulonate decarboxylase L homeolog): enables, ISS
- pgap3.L (post-GPI attachment to proteins 3 L homeolog): enables, ISS

Genes annotated directly: enables, IEA (31):
aoah.L, nt5e.S, exo1.S, fen1.S, enpp2.L, lypla2.L, tatdn2.S, fen1.L, iah1.L, esd.L, noct.S, aspa.L, dbr1.S, lypla1.L, lypla1.S, tatdn3.L, pter.L, lipa.L, fan1.L, tatdn1.L, enpp1.L, ercc5.L, noct.L, tatdn2.L, lipc.S,
lypla2.S, acy3.L, dbr1.L, nt5e.L, esd.S, pgap1.L

GO term: hydrolase activity, acting on ester bonds
Catalysis of the hydrolysis of any ester bond.
Identifier: GO:0016788
Synonyms: esterase activity
Parent terms: is a hydrolase activity
Child terms with annotated genes: single-stranded DNA endonuclease activity (2); exonuclease activity (62); sulfuric ester hydrolase activity (16); lipase activity (81); thiolester hydrolase activity (40); DNA endonuclease activity, producing 5'-phosphomonoesters (4); DNA endonuclease activity, producing 3'-phosphomonoesters (3); RNA endonuclease activity producing 5'-phosphomonoesters, hydrolytic mechanism (16); double-stranded RNA-specific ribonuclease activity (4); deoxyribonuclease (pyrimidine dimer) activity (1); phosphoric ester hydrolase activity (362); flap endonuclease activity (5); carboxylic ester hydrolase activity (95); N-acetyltaurine hydrolase activity (1)
